hereditary sensory neuropathy type 2C
Homo sapiens, Alliance of Genome Resources disease annotations

A hereditary sensory and autonomic neuropathy type 2 characterized by peripheral nerve degeneration and progressive distal sensory loss that has material basis in homozygous or compound heterozygous mutation in the KIF1A gene on chromosome 2q37.

Identifier: DOID:0070147
Synonyms: hereditary sensory and autonomic neuropathy type 2C; hereditary sensory and autonomic neuropathy type IIC; hereditary sensory neuropathy, type IIC; HSAN2C; HSN2C
Parent terms: is a hereditary sensory and autonomic neuropathy type 2
Evidence codes: IAGP association of genotype and phenotype

Associated genes (1):
- KIF1A (kinesin family member 1A): implicated, IAGP
